MicroRNA MIR374 family (MIR374)
Homo sapiens, HGNC gene groups

References: PMID:21923954, PMID:27802840.

Identifier: HGNC group 1775
Parent terms: subgroup of MicroRNAs (MIR)

Members (3):
- MIR374A (microRNA 374a)
- MIR374B (microRNA 374b)
- MIR374C (microRNA 374c)
